Set: 3'-5' exonuclease activity (GO:0008408)
Species: Caenorhabditis elegans
Database: WormEnrichr library GO Molecular Function AutoRIF Predicted zscore
Set type: genes predicted for the term from their co-expression with genes already linked to it

Genes (200):
aap-1, apc-1, ari-1.4, athp-1, B0432.8, bath-12, bath-19, bath-34, brf-1, btf-1, C06A5.8, C08F8.3, C09D4.4, C16A11.3, C16C8.12, C17G10.1, C27D9.1, C27F2.7, C30G12.6, C32D5.10, C50B6.3, C50E3.5, C50F2.2, cbd-1, cec-10,
ced-3, chl-1, citk-2, cku-70, clk-2, coh-4, com-1, cpb-3, cpg-1, crml-1, cye-1, D1044.6, deps-1, dgtr-1, dna-2, drp-1, duo-1, duo-3, egg-3, ego-1, eri-1, ess-2, F23D12.2, F25G6.9, F26F2.7,
F26G1.1, F33E11.3, F33G12.3, F45F2.10, F46B6.5, F52C6.3, F54E12.2, F55A11.4, F55A12.5, F56C9.6, fbxa-206, gla-3, gld-3, glh-3, gln-5, glp-1, H04D03.2, H31G24.3, hcp-1, hcp-4, herd-1, heri-1, him-1, him-17, him-6,
hira-1, hop-1, hpo-40, hpr-17, hrde-1, hrpk-2, hsr-9, htp-3, icp-1, ifet-1, ima-1, ima-2, ints-2, inx-22, isw-1, K05C4.4, K09D9.12, K09E3.7, K11H3.4, K11H3.8, K12D12.5, kca-1, klc-1, klp-19, lex-1,
lotr-1, M116.5, memi-1, memi-2, memi-3, met-2, mex-1, mip-1, mip-2, mre-11, msh-2, msh-6, mut-14, mut-7, nasp-2, nefr-1, nemp-1, nmy-2, nos-1, npp-10, npp-14, npp-15, npp-21, npp-6, npp-9,
ntl-2.2, oops-1, orc-1, parp-1, pgap-1, pid-4, pid-5, pold-1, pole-1, polh-1, polq-1, puf-11, puf-8, R06C7.2, R119.1, R11D1.1, rad-54.B, rad-54.L, rcor-1, rev-3, rga-3, rmh-1, rnp-8, rod-1, rrf-3,
rtel-1, samp-1, scc-1, sep-1, sin-3, smc-4, smc-6, smgl-2, snpc-1.2, snpc-4, spd-5, sqv-5, such-1, sumv-1, sun-1, syp-5, T07C4.3, T19B4.5, T21B10.3, T23H2.3, T24D1.2, T26A5.2, tbc-2, tcab-1, tdpt-1,
tim-1, top-3A, ubxn-6, ufd-3, usip-1, W03C9.2, W06B4.1, wago-1, wdr-5.3, wee-1.3, xnd-1, xpf-1, Y119C1A.1, Y24F12A.1, Y43E12A.3, Y48G1BL.5, Y53C10A.1, Y53F4B.9, ythc-2, zif-1, zim-3, ztf-1, ztf-20, zwl-1, zyg-9
